Set: RAJI
Species: Homo sapiens
Database: Harmonizome dataset COSMIC Cell Line Gene Mutation Profiles
Set type: cell line
Association: gene-cell line associations by mutation of gene in cell line
Measurement: gene mutation by data aggregation

Genes (480):
LTA4H, MAP3K20, MYF5, QRICH2, CPS1, RFX7, LUZP4, FAM182B, GGCT, RANBP2, WNT5A, PCMTD1, TNR, FBN1, SAXO1, USP9X, FAT4, ANKRD30A, ETS1, RRP12, LCA5, MS4A2, FGD5, LILRB3, DSCAM,
KMT2C, SHCBP1, PLIN4, AKAP13, ZFP2, OR52E8, MAPK4, MAN1A2, SPTA1, PIK3C2G, PSG6, OTOF, ACSM2B, CYP2A7, BRINP2, COLEC12, ACOX2, DPH5, HERC4, CCDC68, PRMT6, OR8B8, DTX2, VPS13A, MUC4,
DDX3X, MMP20, KCNK1, PREX2, RPN2, FGF18, TRIM51, KRTAP10-2, BFSP2, DOCK9, MAX, KRT2, CCDC66, WIPF2, PTBP3, TAF1L, NFATC4, FANCG, TJP3, ZIM3, PODN, TP53, POU5F1B, MOB4, ADGRV1,
PKP2, N4BP2L2, STON1-GTF2A1L, MAPKAP1, FAT3, NOL10, SPDYA, DHDDS, MAN1B1, CACNG5, SUSD1, TRANK1, ANO2, MRPL45, RNF180, PTPN13, RICTOR, MYO16, RBM41, WDR97, CTNNA1, GTPBP10, ADGRD1, RHOU, H1-4,
NEFM, TECRL, MST1, ZNF236, FGD6, MYEF2, TRPM6, BOC, PLEKHG3, CPZ, SIGLEC14, KRTAP5-10, AGBL4, MT1H, TRPM4, L1TD1, SORBS2, KRT33A, NRXN2, HYDIN, COL2A1, ABCA5, ZIM2, ATOH1, SLC6A4,
SLC8A3, DNAH3, KRT23, TUBB8, FARSB, APBA1, CENPU, DCST2, CFAP46, SETX, STIM2, HSPB2, REV1, SCIN, PKN2, XIRP2, DMXL2, NANS, ANKZF1, PIP, GREB1L, H2AC11, PALM3, PAK6, RECQL4,
OLFM4, PELP1, ELOA3P, ESCO1, PEX5, MAP3K11, SLC12A5, PAQR6, DLGAP4, DPY19L3, ADGRA1, IRF7, BUB1B, SIN3A, CITED1, SLITRK1, NEK4, NUP133, ZNF268, MYO7B, SMG9, GLI2, RTN4, TOE1, SLC22A25,
OR1L8, PRSS37, PER1, CC2D2A, CLDN10, ACSM3, KIF1A, UTP20, ZNF717, PLEC, LNX2, BRD4, CCDC148, SMAD5, CEP170, HINFP, ZFP36L1, ADGRG4, ERC2, CRIPAK, FAM171B, ANAPC5, PIK3R3, PCDHB18P, LILRA6,
LRATD1, MYC, OR7A5, TTC21B, ASTN2, ZNF367, ZNF536, CIITA, NFRKB, RNF31, RAB41, LILRA3, ZNF181, CTSF, CR1, C5AR1, PMAIP1, BEST1, SLC5A5, ZNF507, PMS1, COL21A1, PDE1C, SASH1, PITPNA,
KRTAP5-5, NAT10, CHL1, EPS8L3, FAS, PCDHB10, MGAT2, CILK1, ATP8A2, PSAT1, CYC1, RP1, PITPNM1, SDAD1, MUC6, ATRX, FCHSD1, FATE1, ADAMTS19, C1R, COL6A3, E4F1, SIGLEC1, SORCS1, CYP2D6,
FNBP4, HSPA8, CCNH, IL36R, OR4A13P, DUS1L, TOP2A, TCF7L2, ZZEF1, AGBL1, SIL1, TMEM69, CSF1R, UNC80, USP24, GNAS, FXR2, TTF2, SERINC3, TMPRSS15, NEK1, WBP11, APOB, ARVCF, NVL,
ARG2, FAT1, SEC16A, MAP1A, ZKSCAN4, NPC1, TTN, GNE, ZNF594, KLC1, NOTCH2, DNMBP, ACTN1, PTPRT, ZFR2, GNA13, XIRP1, CATSPERB, RPTOR, SHLD2, RETREG3, SERPINI1, MYCBP2, POM121C, CSMD3,
DDX23, CTTNBP2, PTCH1, TMEM100, SCN1A, FRG2C, PEG3, NUTM2B, KCNH5, CEP120, CTRC, CYP24A1, GPR135, FHOD3, PHOSPHO1, F2RL3, BTAF1, DGUOK, CYP4F12, EPPK1, POLN, ARFRP1, GALNT15, CHUK, NXPH2,
SEMA5A, SUN1, PILRB, MTMR2, POMT1, PAPPA, RHPN2, NPAT, NUDT17, NCOR2, TYRP1, SLC9C2, TRAF3, EHMT1, LRP5, ATP2A3, ODAD2, NUSAP1, COL6A2, CCDC107, MMP17, DNAH10, TRPS1, CYRIA, AVPR1A,
RGS7, ING3, PRDM5, PDPN, HERC2, TOX2, ZNF257, TTLL2, ITFG2, USH1G, DGCR2, RPE65, ABCA13, ZNF592, TMEM139, SLC26A10P, ZNF41, LARP1B, ZDHHC11, TULP2, ANKRD36C, PLAUR, WIZ, MYH9, APBA3,
FAM133A, CNPY4, FAM114A2, CSGALNACT1, WHRN, UBE2V2, WRNIP1, PLEKHA7, THBS1, FBXO38, NLRP2, AHNAK2, ADAMTSL2, MINPP1, FOXD4L5, ATXN3, CADPS2, ZNF107, L3MBTL1, FLNB, GUCY1B1, BCAS3, OTOP3, TRDN, PDLIM4,
LRRC4C, ZNF716, TG, GSTO2, CCNT2, EP300, BOD1L1, SNRNP200, ZFP69B, ZNF529, PIP5K1A, DZIP1L, AGGF1, TUBA1A, CPLX4, ODAD1, HS6ST3, LSM11, MAB21L2, SCD, SRL, THY1, SRP68, SLC16A10, CYP11B1,
ADCY10, CABLES2, ERBB2, GPR158, MASP1, NPHP3, ORC5, ATP9B, AGTR1, MUC12, SUPT6H, OR51T1, GOLGA4, EWSR1, TACC2, PKHD1L1, KIAA1671, SULF2, FNDC8, EFNB3, TMEM59, DYNC1H1, DSP, STON1, SYCP2,
MYT1L, STAC, SPEN, EEIG1, FAM135B, ETV1, MFSD6L, HEXD, H2BC12, LCN1, NRP1, IFNL2, ANKRD28, MRPL49, PCDHGA4, WWOX, SPHK1, SPIDR, TUT4, CAPN5, SSBP2, PLCH2, GUCY2C, TET3, DYSF,
COL22A1, SAMD9, CACNA1H, KIR3DL3, KYAT3
